Regulatory T-lymphocyte
Homo sapiens, Harmonizome dataset TISSUES Text-mining Tissue Protein Expression Evidence Scores 2025

Regulatory T cells are a specialized subpopulation of T cells that act to suppress activation of the immune system and thereby maintain immune system homeostasis and tolerance to self-antigens. (BRENDA Tissue and Enzyme Source Ontology, BTO_0004520)

Link: http://purl.obolibrary.org/obo/BTO_0004520
Set type: cell type or tissue
Association: protein-tissue associations from automated text-mining of biomedical literature
Measurement: association by text-mining

Genes (1000):
CD8A, FOXP3, CD4, IL10, IFNG, CTLA4, TGFB1, IL2, CD274, IL4, CD28, IL6, TNF, IDO1, PDCD1, CD80, CD86, LAG3, IL1B, IL7R, HAVCR2, TNFRSF18, TBX21, IL13, GZMB,
ICOS, PTPRC, CSF2, IL5, ITGAX, CD40, ITGAM, STAT3, CD19, IDO2, CCR7, ITGAE, ENTPD1, TIGIT, IL22, SELL, TNFRSF4, CD69, PDCD1LG2, IL2RA, CD276, IL15, FCGR3B, LOC124905743, CXCR3,
CCL2, GATA3, CD40LG, TLR4, CD27, TNFRSF9, CXCL8, IL1A, IL7, MTOR, CCR6, CD44, CCL22, CCL5, STAT5B, CCRL2, IFNA1, TINAGL1, NT5E, TLR2, IL33, STAT5A, IL18, STAT1, NCAM1,
CXCR5, CXCL9, PIK3CA, AKT1, FASLG, CLSTN1, PIK3CG, PIK3CB, KLRK1, TLR9, IL9, CD38, CCR5, CD163, CCL17, IL17F, CCL3, RAG1, CCR2, LGALS9, CXCL12, TNFSF4, MRC1, TLR7, IFNB1,
CXCR4, AHR, CCL20, LOC102723996, NFKB1, RORC, HIF1A, MYD88, IRF4, CD68, EGFR, CCL4, TP53, ICAM1, ACKR2, AOC3, CD1D, CSF3, ICOSLG, IL2RB, STAT6, TLR3, BTLA, GZMA, KLRG1,
BCL6, ERBB2, CXCL1, CD83, MOG, TSLP, LGALS9C, TNFSF13B, CSF1, FCGR2B, CCR8, CD247, CXCL13, MMP9, AIRE, PTEN, JAK1, RAG2, CD1C, CTNNB1, INS, ARG2, MYC, CSF1R, CD33,
GAPDH, IL23R, NCR1, CD47, BCL2, FBF1, STAT4, CX3CR1, TNFRSF1A, CD70, HLA-G, HMGB1, LRRC32, CD5, FFAR2, IL10RA, CCR9, KLRB1, PRDM1, CCL19, KLRC1, FCGR2A, CD34, CCL21, CXCL11,
CSRP1, HLA-A, JAK2, B3GAT1, VCAM1, CXCR2, LCK, EOMES, HLA-E, ZAP70, DDX53, CD226, BATF, HDAC9, CD3E, NRP1, SOCS1, PTGS2, IKZF2, IL4R, VTCN1, MPPE1, SMAD3, IL1R1, IL6R,
CXCL2, SIRPA, KLRD1, NOD2, TNFSF9, CTAG1B, PPARG, IL3RA, TNFRSF1B, BRAF, PVR, CXCR6, THY1, HLA-DRB1, CASP1, IL2RG, TLR5, TLR8, TFRC, IL3, CXCL5, ADORA2A, TCF7, CD24, JUN,
CD209, LILRB4, CCL11, CD2, CALR, NCR3, FN1, EGF, CCL18, PECAM1, TGFBR2, IL12RB2, KIT, MAF, LY75-CD302, TNFSF18, TRAF6, SOCS3, IL33R, CGAS, JAK3, FOXO1, TNFSF11, FCGR1A, IRF1,
GZMK, CASP3, CLEC7A, PXDNL, HCAR2, TNFRSF25, BATF3, TNFRSF14, SRC, GNLY, NELFCD, SMAD2, CD160, RIGI, MAPK3, TGFB2, IL21R, TTC4, IL17RA, IRF3, FLT3LG, FUT4, LTA, VSIR, TLR1,
TDO2, IL23A, SDC1, LAMP1, CCL1, PTPN22, MUC1, IRF8, CCR1, B2M, FFAR3, ITGA2, LEP, PTPN11, ANXA5, IKZF4, CXCL16, CD52, IL15RA, CR2, MPO, LILRB2, BCL2L1, CDKN2A, REL,
PRG2, KDR, EPCAM, ACKR4, IFNA2, MMP2, BCR, ITGA4, SCARB1, CD3D, SLC2A1, MSLN, APOE, CD36, CD200, PIK3C3, NCR2, IKZF1, CD244, SCARB2, CLEC4C, S1PR1, NKG7, CCL7, CX3CL1,
HLA-C, FGL2, HLA-B, FGF7, HMOX1, TNFSF10, CNOT6, CCR3, CD8B, HBEGF, SYK, EZH2, CD1B, BACH2, IRF7, BTK, XCR1, IL12RB1, IGF1, CD74, IFNAR1, IFNGR1, TYK2, CD207, IL27RA,
BCL2L11, CISH, CLEC9A, RELB, H2BC21, NOTCH1, TNFRSF8, HSPA4, ESR1, CXCR1, FLT3, NECTIN2, LILRB1, CEACAM8, DNMT1, CD96, NFKBIA, SELE, NR4A1, XCL1, RUNX1, GPT, SMAD4, MAGEA3, IRF5,
ERVW-1, THBD, RUNX3, CD58, TNFRSF10A, IRAK1, SIRT1, TOX, CD22, NAALADL1, NANOS2, ERVFRD-1, ITGAL, NFATC2, ENG, ERV3-1, ALK, CD1E, FOXP2, CARD11, CD9, BIRC5, IDH1, CCL8, MICB,
IL21, CASP8, IL26, MSR1, IKBKB, FLT1, ACE2, IFIH1, CDK4, TGFBR1, HLA-DRA, TGFB3, FOXO3, IL11, AXL, DPP4, IFNA17, ITGB1, CD81, TNFRSF13C, CD63, SATB1, SPI1, ITGB2, CD200R1,
FGF9, SIGLEC1, FGF10, CD79A, THBS1, RELA, CCL25, FGF5, FGF3, HSP90AA1, FGF18, CCND1, FGF16, PROM1, FGF4, PPBP, FGF6, SLTM, FGF20, HSP90AB1, CHAMP1, FGF22, FGF17, REG3G, C5AR1,
CEACAM5, CEP70, MADCAM1, CREB1, RETNLB, CYBB, TLR6, NFATC1, LOC102723407, TET2, IL10RB, LDHA, SNAI1, BAX, TNFRSF13B, KLRC2, HLA-DQA1, IL37, LTBR, JAG1, OCLN, TNFSF15, VEGFC, TNFAIP3, ADIPOQ,
PTGDR2, SMAD7, C3, FGF8, TNFAIP6, CD46, CCL24, NOD1, KCNN3, CCL27, KLF2, IL18R1, CXCL3, CIITA, KITLG, IL13RA2, PDGFRB, TIMP1, ATM, TBK1, FOS, IKZF3, TJP1, H3C7, EP300,
TARP, SELPLG, GZMH, TIMD4, LTF, MMP3, AGXT, PTGER4, AIM2, H3-4, EPAS1, LEF1, H3C13, H3-7, IL27, EIF2AK4, H3-5, PKM, LRBA, IL1RN, STK11, ELANE, PARP1, MALT1, MCL1,
IFNA4, FCER1G, CEACAM1, CD48, GSK3B, TNFSF14, IFNA13, MERTK, ANXA1, IFNA5, SLAMF7, ZEB1, MS4A1, IFNA8, LOX, IFNA7, SLAMF1, TNFRSF17, MUC16, CLTA, IFNA10, CHUK, IFNA21, IFNA6, IFNA14,
STAT2, METTL3, LAYN, IFNA16, PTPN2, GPR15, HPRT1, ABCA1, ATG16L1, NFE2L2, BCL10, IL32, TERT, BRCA1, PDGFRA, CTSS, ADAM17, TMIGD2, IL16, MMP1, PF4, PLCG1, LMNA, FGL1, AICDA,
IL25, TNFSF8, PPP1R9B, CRLF2, ITGA1, NRAS, DNMT3A, LCN2, LCP2, IDH2, ITK, POSTN, CD7, GCG, ID2, IFNAR2, TREM2, PRTN3, SERPINE1, IL1R2, PDPN, RPS6KB1, LAMP3, C3AR1, WT1,
SLAMF6, HSPD1, KIR2DS2, TEK, IL31, SLC44A4, TYROBP, CARD9, ETS1, NFIL3, ZBTB7B, HDAC1, XBP1, TRAF3, ISG15, ULBP1, ITGB7, RBP3, HLA-DQA2, NR1H4, RETN, FCGRT, IGF1R, IZUMO1R, MKI67,
MS4A2, TGFA, S100A4, SPDL1, GAD2, BDNF, TOR1A, DICER1, SOX2, ANGPT2, CCN2, ALDH1A2, VAV1, LTB, CASP9, CYP27B1, RICTOR, TNFRSF10B, BSG, PGF, IRAK4, ABL1, RHOA, MGMT, NKTR,
CYCS, RPTOR, TYR, DOCK8, ICAM3, KLF4, P2RX7, CADM1, IL24, CDH2, ID3, ACE, LAIR1, LIF, NFKB2, CCM2, IL34, CLDN1, MX1, TG, STAB1, MDM2, PPARA, FLG, EGR2,
CD55, PGR, PSMB9, MAPK8, CD101, FLG2, CLDN7, CD79B, IL17RB, HLA-DPA1, ANGPT1, FYN, HDAC6, MAVS, EIF2AK3, RIPK1, IL1RAP, NOTCH2, VSIG4, CLEC4G, KCTD11, TCF7L1, CCL26, ADA, MUC2,
AREG, ALDH1A1, SLC16A3, SOCS2, ATG5, GPC3, IL17C, SEMA4A, TK2, IFNGR2, SLC30A8, CLEC10A, AGER, DLL4, CPAMD8, HDAC3, IFNL1, IL6ST, HHLA2, CEBPB, HSPB3, BECN1, INPP5D, NLRP1, RC3H1,
YTHDF1, MMP7, SH2D1A, TNFRSF11B, MAGEA1, CXCL14, GSDMD, FCRL3, FOXP1, HLA-DMA, CLEC6A, ARID1A, PRKCQ, FCER1A, HOOK2, SLC30A10, ULBP2, BST2, DEFB4A, CPT1A, PPARGC1A, EIF2AK2, IL19, OLR1, LGALS1,
TREM1, TMC6, F3, MMP12, MIA3, ZBTB16, KIR2DL4, WNT5A, RET, MAPK1, GPBAR1, MLH1, CLEC4E, CCL13, ANPEP, ALCAM, FBXO8, CDPF1, ALKBH5, MSH2, NLRC4, IRAK3, TSG101, CA9, KIR3DL1,
SLC16A4, NCOR2, SLC1A5, LYN, CD84, YTHDF2, IL17RC, CTSG, VWF, SIGLEC15, NGF, XIAP, SGK1, CHI3L1, YAP1, HCST, KAT2B, HLA-F, CAV1, SNAI2, NANOG, HDAC2, AMBP, FGF13, AIF1,
IKBKG, ZC3H13, CFLAR, LYVE1, KEAP1, TMPRSS2, FLT4, IRF9, METTL14, ERLN, LY96, BRCA2, EPHA2, CDK6, GPX4, DNMT3B, TRAF1, ATG7, FOLH1, PTK2, NTRK1, IL4I1, FURIN, REG3A, FABP5,
ZNF683, CD59, PRKACB, C1QA, EBI3, IFIT3, APOB, MAP2K1, KLRF1, TLR10, POU5F1, MMP14, NLRP6, WTAP, COL1A1, DKK1, PRKACG, IL17B, NR3C1, MBL2, GAS6, STUB1, SHH, PAX5, DLAT,
IFIT1, PSMA7, CXCL6, GPR183, ZEB2, CD6, GRB2, S100A8, THPO, CTSB, EDN1, UCHL1, CASP4, EIF4EBP1, MCAM, LGR5, CDKN1B, FOLR2, POMC, HSP90B1, PPARD, MS4A4A, CDK2, POTEF, YTHDC1,
TWIST1, TAPBP, KYNU, CREM, PSCA, MSH6, MMP13, IL22RA1, LILRA4, RIPK3, FADD, ADAM10, CLEC4A, CDH5, DROSHA, NR4A2, NOTCH3, SIGLEC10, DNAH8, IL13RA1, XCL2, LEPROT, PCNA, GPR83, PFKFB3,
PTPRN, CMA1, PLG, GDF15, RARA, FABP4, RAB27A, INSR, KAT2A, WAS, IKBKE, TNFSF12, FGFBP2, PLAU, NTAN1, SREBF1, UNK, SERPINA1, SLC16A1, MREG, VCAN, POLE, C5AR2, AFDN, IRF2,
PBRM1, YTHDC2, EGR1, FASN, GLMN, ATP4A, IL38, HSPA1B, GLS2, CDK1, IL9R, FOXN1, PIGR, PRAME, DHX58, H2AC1, ULBP3, ATP12A, RASGRP1, PLCG2, APP, MAP3K7, INSM2, KIR2DL3, CYP1A1,
TSC22D3, FTO, RBPJ, PSMB8, ITGB8, TET1, VIRMA, PCSK5, BRD4, ATF3, ERBB3, LYZ, NFKBID, TRIM21, CYLD, C1D, TYRO3, IL17D, MMP8, CDC42, GPX3, XPR1, ZBTB46, MFGE8, NAMPT,
YTHDF3, KAT5, NR4A3, IGF2, ORAI1, CLEC12A, PVRIG, GPX2, MYH14, SLC7A5, NCR3LG1, TPO, NF1, HNRNPA2B1, CCL23, FGFR1, VEGFD, CSF3R, C4A, ITGA2B, PI3, BHLHE40, PMS2, RBM15B, SPHK1
